Organism: Escherichia coli K-12 MG1655
Source: iModulonDB, dataset precise278
Method: independent component analysis of an RNA expression compendium
Expression variance explained: 0.20%

Member genes:
- ybcM (b0546): DLP12 prophage; putative DNA-binding transcriptional regulator [Transcription]
- appY (b0564): DNA-binding transcriptional activator AppY [Transcription]
- ymfD (b1137): e14 prophage; putative SAM-dependent methyltransferase [Coenzyme transport and metabolism]
- lit (b1139): e14 prophage; cell death peptidase Lit [Post-translational modification, protein turnover,and chaperones]
- trkG (b1363): Rac prophage; K(+) transporter TrkG [Inorganic ion transport and metabolism]
- ydcD (b1457): uncharacterized protein YdcD
- ydfO (b1549): Qin prophage; protein YdfO [Amino acid transport and metabolism]
- gnsB (b1550): Qin prophage; protein GnsB [Function unknown]
- wbbK (b2032): putative lipopolysaccharide biosynthesis protein [Cell wall/membrane/envelope biogenesis]
- wbbI (b2034): beta-1,6-galactofuranosyltransferase [Cell wall/membrane/envelope biogenesis]
- wbbH (b2035): putative O-antigen polymerase [RNA processing and modification]
- glf (b2036): UDP-galactopyranose mutase [Translation, ribosomal structure and biogenesis]
- rfbX (b2037): polyisoprenol-linked O-antigen repeat unit flippase [Function unknown]
- yfdI (b2352): CPS-53 (KpLE1) prophage; serotype specific glucosyl transferase
- yfjW (b2642): CP4-57 prophage; uncharacterized protein YfjW
- hypC (b2728): hydrogenase 3 maturation protein HypC [Post-translational modification, protein turnover,and chaperones]
- yqeH (b2846): putative LuxR family transcriptional regulator YqeH [Transcription]
- glpR_1 (b3423_1) [Transcription]
- gadE (b3512): DNA-binding transcriptional activator GadE [Transcription]
- yibA (b3594): putative lyase containing HEAT-repeat [Energy production and conversion]
- htrL (b3618): protein HtrL [Function unknown]
- waaL (b3622): O-antigen ligase [Cell wall/membrane/envelope biogenesis]
- waaU (b3623): putative ADP-heptose:LPS heptosyltransferase 4 [Cell wall/membrane/envelope biogenesis]
- waaZ (b3624): lipopolysaccharide core biosynthesis protein WaaZ [Translation, ribosomal structure and biogenesis]
- waaY (b3625): lipopolysaccharide core heptose (II) kinase [Signal transduction mechanisms]
- waaJ (b3626): UDP-glucose:(glucosyl)LPS alpha-1,2-glucosyltransferase [Cell wall/membrane/envelope biogenesis]
- waaO (b3627): UDP-D-glucose:(glucosyl)LPS alpha-1,3-glucosyltransferase [Cell wall/membrane/envelope biogenesis]
- waaS (b3629): lipopolysaccharide core biosynthesis protein [Cell wall/membrane/envelope biogenesis]
- yjbI_3 (b4038_3)
- yjgL (b4253): protein YjgL
- yjhB (b4279): putative sialic acid transporter [Inorganic ion transport and metabolism]
- mcrC (b4345): 5-methylcytosine-specific restriction enzyme subunit McrC [Defense mechanisms]
- mcrB (b4346): 5-methylcytosine-specific restriction enzyme subunit McrB [Replication, recombination and repair]
- wbbL_1 (b4571_1): lipopolysaccharide biosynthesis protein, N-ter fragment
- wbbL_2 (b4571_2)
- yabP_2 (b4659_2)

iModulon: lipopolysaccharide iModulon
Function: Lipopolysaccharide biosynthesis
Category: Biological Enrichment
